Organism: Homo sapiens
Source: miEAA, miRPathDB WikiPathways mature

microRNAs (24):
hsa-miR-125b-5p, hsa-miR-126-3p, hsa-miR-1261, hsa-miR-1265, hsa-miR-139-5p, hsa-miR-143-3p, hsa-miR-200b-3p, hsa-miR-200c-3p, hsa-miR-21-3p, hsa-miR-2116-3p, hsa-miR-33b-5p, hsa-miR-34a-3p, hsa-miR-34a-5p, hsa-miR-34b-3p, hsa-miR-34b-5p, hsa-miR-3619-3p, hsa-miR-3680-3p, hsa-miR-483-3p, hsa-miR-541-5p, hsa-miR-6076, hsa-miR-6797-3p, hsa-miR-7-5p, hsa-miR-891b, hsa-miR-96-5p

microRNA set: NO/cGMP/PKG mediated Neuroprotection
